Organism: Rattus norvegicus
Source: Gene Ontology annotations
Aspect: cellular component
Evidence codes: IBA biological aspect of ancestor; IEA electronic annotation; ISO sequence orthology; ISS sequence or structural similarity

Genes annotated directly (2):
- Kat7 (lysine acetyltransferase 7): part of, ISS; IBA; IEA; ISO
- Brd1 (bromodomain containing 1): part of, IEA; ISO

GO term: histone H3-K14 acetyltransferase complex
A protein complex that can catalyze the acetylation of lysine at position 14 in histone H3.
Identifier: GO:0036409
Synonyms: H3-K14 histone acetyltransferase complex; histone acetyltransferase complex (H3-K14 specific); histone H3 Lys 14 (H3K14) acetyltransferase complex; histone H3K14 acetyltransferase complex
Parent terms: is a H3 histone acetyltransferase complex; is a nuclear protein-containing complex
